Gene list: Lymphoepithelial carcinoma
Species: Homo sapiens
Database: Enrichr library DisGeNET
Set type: genes associated with a disease
Resource: https://www.disgenet.org

Genes (11):
ALK CD274 EGFR ERBB2 KRAS KRT20 LIAT1 PDLIM7 PIK3CA SNORD118 TP53
